# abnormal splanchnic mesoderm morphology

Organism: Mus musculus
Source: Mouse Genome Informatics, Mammalian Phenotype annotations of single-gene genotypes

any structural abnormality of the inner layer of lateral plate mesoderm, located above (dorsally) the endoderm, which forms the circulatory system and future gut wall

Genes whose perturbation gives this phenotype (2):
- Isl1 (ISL1 transcription factor, LIM/homeodomain): Isl1<tm1Tmj>/Isl1<tm1Tmj> PMID:14667410
- Dh (dominant hemimelia): Dh/Dh PMID:6067803; Dh/Dh<+> PMID:6067803

Identifier: MP:0012179
Synonyms: abnormal inner layer of lateral plate mesoderm; abnormal splanchnic layer of lateral plate mesoderm; abnormal visceral mesoderm morphology
Parent terms: is a abnormal lateral plate mesoderm morphology
